UBAC2-AS1
Homo sapiens, Enrichr library lncHUB lncRNA Co-Expression

Set type: genes whose expression correlates most with the named gene across public RNA-seq samples
Resource: https://amp.pharm.mssm.edu/lnchub/

Genes (100):
- ALKBH7 (alkB homolog 7, RNA demethylase)
- ANKRD13C-DT (ANKRD13C divergent transcript)
- ANKRD16 (ankyrin repeat domain 16)
- ARIH2OS (ARIH2 opposite strand lncRNA)
- ATP5MC1 (ATP synthase membrane subunit c locus 1)
- ATP5MJ (ATP synthase membrane subunit j)
- BANF1 (barrier to autointegration nuclear assembly factor 1)
- C11orf98 (chromosome 11 open reading frame 98)
- C6orf52 (chromosome 6 open reading frame 52)
- C8orf82 (chromosome 8 open reading frame 82)
- CATSPERH (catsper channel auxiliary subunit eta)
- CCDC142 (coiled-coil domain containing 142)
- CCDC167 (coiled-coil domain containing 167)
- CCDC51 (coiled-coil domain containing 51)
- CCDC71 (coiled-coil domain containing 71)
- CENPX (centromere protein X)
- CHCHD5 (coiled-coil-helix-coiled-coil-helix domain containing 5)
- COA4 (cytochrome c oxidase assembly factor 4 homolog)
- CUTA (cutA divalent cation tolerance homolog)
- DNAJC30 (DnaJ heat shock protein family (Hsp40) member C30)
- DPH5 (diphthamide biosynthesis 5)
- DPM3 (dolichyl-phosphate mannosyltransferase subunit 3, regulatory)
- DUSP28 (dual specificity phosphatase 28)
- EIF2B4 (eukaryotic translation initiation factor 2B subunit delta)
- ELP6 (elongator acetyltransferase complex subunit 6)
- ENDOG (endonuclease G)
- ETV2 (ETS variant transcription factor 2)
- EXOSC4 (exosome component 4)
- FMC1 (formation of mitochondrial complex V assembly factor 1)
- GCAT (glycine C-acetyltransferase)
- GEMIN6 (gem nuclear organelle associated protein 6)
- GPS1 (G protein pathway suppressor 1)
- HDDC3 (HD domain containing 3)
- HMBS (hydroxymethylbilane synthase)
- INO80B (INO80 complex subunit B)
- JAGN1 (jagunal vesicle mediated transporter 1)
- LBHD1 (LBH domain containing 1)
- LRTOMT (leucine rich transmembrane and O-methyltransferase domain containing)
- LYRM4 (LYR motif containing 4)
- LYSET (lysosomal enzyme trafficking factor)
- MCAT (malonyl-CoA-acyl carrier protein transacylase)
- MEN1 (menin 1)
- METTL23 (methyltransferase 23, arginine)
- MLST8 (MTOR associated protein MLST8)
- MRPL12 (mitochondrial ribosomal protein L12)
- MRPL38 (mitochondrial ribosomal protein L38)
- MRPL53 (mitochondrial ribosomal protein L53)
- MRPL57 (mitochondrial ribosomal protein L57)
- MRPS2 (mitochondrial ribosomal protein S2)
- MRPS26 (mitochondrial ribosomal protein S26)
- NAA38 (N-alpha-acetyltransferase 38, NatC auxiliary subunit)
- NDUFAF8 (NADH:ubiquinone oxidoreductase complex assembly factor 8)
- NDUFS8 (NADH:ubiquinone oxidoreductase core subunit S8)
- NDUFV3 (NADH:ubiquinone oxidoreductase subunit V3)
- NHP2 (NHP2 ribonucleoprotein)
- NSMCE1 (NSE1 component of SMC5/6 complex)
- OTUB1 (OTU deubiquitinase, ubiquitin aldehyde binding 1)
- OXLD1 (oxidoreductase like domain containing 1)
- PARS2 (prolyl-tRNA synthetase 2, mitochondrial)
- PEX39 (peroxisomal biogenesis factor 39)
- PGLS (6-phosphogluconolactonase)
- POLR2J (RNA polymerase II subunit J)
- PTRHD1 (peptidyl-tRNA hydrolase domain containing 1)
- PYCR3 (pyrroline-5-carboxylate reductase 3)
- RPL29 (ribosomal protein L29)
- RPL32 (ribosomal protein L32)
- RPL37A (ribosomal protein L37a)
- RPP25L (ribonuclease P/MRP subunit p25 like)
- SAC3D1 (SAC3 domain containing 1)
- SCAND1 (SCAN domain containing 1)
- SDHAF2 (succinate dehydrogenase complex assembly factor 2)
- SELENOH (selenoprotein H)
- SLC33A2 (solute carrier family 33 member 2)
- SLX9 (SLX9 ribosome biogenesis factor)
- SPOUT1 (SPOUT domain containing methyltransferase 1)
- SS18L2 (SS18 like 2)
- SSU72 (SSU72 homolog, RNA polymerase II CTD phosphatase)
- STYXL1 (serine/threonine/tyrosine interacting like 1)
- SWSAP1 (SWIM-type zinc finger 7 associated protein 1)
- TAF6L (TATA-box binding protein associated factor 6 like)
- TIMM10 (translocase of inner mitochondrial membrane 10)
- TIMM8B (translocase of inner mitochondrial membrane 8 homolog B)
- TMEM179B (transmembrane protein 179B)
- TMEM223 (transmembrane protein 223)
- TMEM256 (transmembrane protein 256)
- TMEM258 (transmembrane protein 258)
- TOMM20L (translocase of outer mitochondrial membrane 20 like)
- TRAPPC6A (trafficking protein particle complex subunit 6A)
- TRPT1 (tRNA phosphotransferase 1)
- TUT1 (terminal uridylyl transferase 1, U6 snRNA-specific)
- TZMP1 (transition zone microprotein 1)
- UBL7 (ubiquitin like 7)
- UFSP1 (UFM1 specific peptidase 1)
- UQCC3 (ubiquinol-cytochrome c reductase complex assembly factor 3)
- USE1 (unconventional SNARE in the ER 1)
- ZFPL1 (zinc finger protein like 1)
- ZMAT5 (zinc finger matrin-type 5)
- ZNF581 (zinc finger protein 581)
- ZNF593 (zinc finger protein 593)
- ZNHIT2 (zinc finger HIT-type containing 2)
